Thylakoid light-harvesting complex
Homo sapiens, Enrichr library Jensen COMPARTMENTS

Set type: proteins located in a subcellular compartment
Resource: http://compartments.jensenlab.org/

Genes (57):
CPLX1, TGM2, LHB, FAAH, ACKR5, CYP24A1, PSEN1, CDIPT, ETHE1, MICU1, TYRP1, OVGP1, CACNB3, ME3, TERC, HSPB3, SPX, SAMHD1, ARPP21, CACNB4, YME1L1, TRIT1, PGAP3, VCP, BFSP2,
YJU2B, SRI, CARS1, PMS1, GPR152, ATP5PF, KRT23, COL2A1, NINL, TGM3, HOXC6, CGA, CFAP410, MT-CYB, TGM1, AKR1C3, CHRDL2, CYP26A1, LMOD1, RNH1, TGM4, CTDP1, TXK, MGAM, CDSN,
CAVIN2, SCN4A, CA1, ADAMTS2, BMPR2, NAB1, DECR1
